# paroxetine

Organism: Homo sapiens
Source: Probes & Drugs

Targets (61):
- ADRA2B (adrenoceptor alpha 2B): binding agent; biochemical pActivity 5.2
- HTR6 (5-hydroxytryptamine receptor 6): biochemical pActivity 8.68
- NFKB1 (nuclear factor kappa B subunit 1): biochemical pActivity 5.0
- DRD1 (dopamine receptor D1): other
- ABCB1 (ATP binding cassette subfamily B member 1): cellular pActivity 4.53
- CYP3A4 (cytochrome P450 family 3 subfamily A member 4): biochemical pActivity 4.7
- CHRM3 (cholinergic receptor muscarinic 3): biochemical pActivity 6.35; cellular pActivity 7.08
- CACNA1C (calcium voltage-gated channel subunit alpha1 C): biochemical pActivity 5.6
- CYP1A2 (cytochrome P450 family 1 subfamily A member 2): biochemical pActivity 5.27
- CACNA1F (calcium voltage-gated channel subunit alpha1 F): cellular pActivity 5.41
- CACNA1D (calcium voltage-gated channel subunit alpha1 D): cellular pActivity 5.41
- KCNA3 (potassium voltage-gated channel subfamily A member 3): cellular pActivity 4.5
- MTOR (mechanistic target of rapamycin kinase): cellular pActivity 5.06
- CNR1 (cannabinoid receptor 1): biochemical pActivity 5.57
- ADRB2 (adrenoceptor beta 2): biochemical pActivity 5.02
- CHRM4 (cholinergic receptor muscarinic 4): biochemical pActivity 5.46; cellular pActivity 7.04
- HTR5A (5-hydroxytryptamine receptor 5A): biochemical pActivity 5.25
- HRH1 (histamine receptor H1): inhibitor
- NORA: biochemical pActivity 5.16
- OPRM1 (opioid receptor mu 1): biochemical pActivity 5.82
- ADRA1A (adrenoceptor alpha 1A): biochemical pActivity 5.73
- SIGMAR1 (sigma receptor chaperone 1): cellular pActivity 5.46
- GRK2 (G protein-coupled receptor kinase 2): biochemical pActivity 5.86; cellular pActivity 5.86
- ADORA3 (adenosine A3 receptor): biochemical pActivity 4.65
- KCNH2 (potassium voltage-gated channel subfamily H member 2): biochemical pActivity 5.4; cellular pActivity 5.03
- CHRM2 (cholinergic receptor muscarinic 2): biochemical pActivity 5.94; cellular pActivity 6.27
- ADRB1 (adrenoceptor beta 1): inhibitor
- CYP2D6 (cytochrome P450 family 2 subfamily D member 6 (gene/pseudogene)): biochemical pActivity 6.22; cellular pActivity 6.41
- PMP22 (peripheral myelin protein 22): biochemical pActivity 4.57
- SCN5A (sodium voltage-gated channel alpha subunit 5): cellular pActivity 4.6
- ADRA2C (adrenoceptor alpha 2C): binding agent; biochemical pActivity 5.2
- DRD2 (dopamine receptor D2): other
- RORC (RAR related orphan receptor C): biochemical pActivity 5.22
- KMT2A (lysine methyltransferase 2A): biochemical pActivity 4.88
- HTR1A (5-hydroxytryptamine receptor 1A): biochemical pActivity 4.51; cellular pActivity 4.77
- THPO (thrombopoietin): biochemical pActivity 4.9
- ADRA1B (adrenoceptor alpha 1B): binding agent; biochemical pActivity 5.27
- CACNA1S (calcium voltage-gated channel subunit alpha1 S): cellular pActivity 5.41
- CHRM5 (cholinergic receptor muscarinic 5): biochemical pActivity 5.95; cellular pActivity 6.98
- P2RX4 (purinergic receptor P2X 4): antagonist; biochemical pActivity 5.5; cellular pActivity 5.71
- MEN1 (menin 1): biochemical pActivity 4.88
- MAPK1 (mitogen-activated protein kinase 1): biochemical pActivity 4.8
- CHRM1 (cholinergic receptor muscarinic 1): biochemical pActivity 5.82; cellular pActivity 7.15
- ADRB3 (adrenoceptor beta 3): inhibitor
- SLC18A2 (solute carrier family 18 member A2): biochemical pActivity 5.6
- DRD5 (dopamine receptor D5): other
- OPRK1 (opioid receptor kappa 1): biochemical pActivity 5.84
- SLC6A4 (solute carrier family 6 member 4): inhibitor; biochemical pActivity 9.85; cellular pActivity 9.42; drug target
- OPRD1 (opioid receptor delta 1): biochemical pActivity 6.08
- SLC6A3 (solute carrier family 6 member 3): biochemical pActivity 6.15; cellular pActivity 6.27
- HTR2B (5-hydroxytryptamine receptor 2B): agonist; biochemical pActivity 4.94; cellular pActivity 4.86
- LMNA (lamin A/C): biochemical pActivity 4.65
- ABCB11 (ATP binding cassette subfamily B member 11): biochemical pActivity 4.16
- ADRA1D (adrenoceptor alpha 1D): binding agent; biochemical pActivity 5.27
- MPO (myeloperoxidase): biochemical pActivity 7.7
- TACR1 (tachykinin receptor 1): biochemical pActivity 6.74; cellular pActivity 6.05
- SLC6A2 (solute carrier family 6 member 2): inhibitor; biochemical pActivity 7.1; cellular pActivity 7.0
- HTR2A (5-hydroxytryptamine receptor 2A): agonist; biochemical pActivity 5.41; cellular pActivity 4.57
- ADRA2A (adrenoceptor alpha 2A): binding agent; biochemical pActivity 5.2
- HRH2 (histamine receptor H2): biochemical pActivity 5.39
- TP53 (tumor protein p53): biochemical pActivity 4.7
